behavioral despair
Mus musculus, Mouse Genome Informatics, Mammalian Phenotype annotations of single-gene genotypes

depression assayed by reduced escape attempts and/or immobility when placed in a stressful situation such as a forced swim test or a suspension test; or failure to seek pleasurable stimuli

Identifier: MP:0002573
Synonyms: behavioural despair
Parent terms: is a increased depression-related behavior

Genes whose perturbation gives this phenotype (45):
- Adcy3 (adenylate cyclase 3): Adcy3<tm1Drs>/Adcy3<tm1Drs> PMID:26868444
- Atp1a2 (ATPase, Na+/K+ transporting, alpha 2 polypeptide): Atp1a2<tm1.1Tmklh>/Atp1a2<+> PMID:26911348
- B3gnt2 (UDP-GlcNAc:betaGal beta-1,3-N-acetylglucosaminyltransferase 2): B3gnt2<tm1Dgen>/B3gnt2<tm1Dgen>
- Bdnf (brain derived neurotrophic factor): Bdnf<tm1.1Tmiz>/Bdnf<+> PMID:32492978
- Cacna1c (calcium channel, voltage-dependent, L type, alpha 1C subunit): Cacna1c<tm1Jst>/Cacna1c<tm1Jst> PMID:15146240
- Ccdc141 (coiled-coil domain containing 141): Ccdc141<tm1.1Ygi>/Ccdc141<tm1.1Ygi> PMID:27737934
- Cd47 (CD47 antigen (Rh-related antigen, integrin-associated signal transducer)): Cd47<tm1Fpl>/Cd47<tm1Fpl> PMID:20685990
- Crhr2 (corticotropin releasing hormone receptor 2): Crhr2<tm1Klee>/Crhr2<tm1Klee> PMID:12832554
- Crtc1 (CREB regulated transcription coactivator 1): Crtc1<Gt(XK522)Byg>/Crtc1<Gt(XK522)Byg> PMID:22592058
- Csmd1 (CUB and Sushi multiple domains 1): Csmd1<tm1Lex>/Csmd1<tm1Lex> PMID:24244513
- Dgcr8 (DGCR8, microprocessor complex subunit): Dgcr8<Gt(XG058)Byg>/Dgcr8<+> PMID:23719809
- Dhrs4 (dehydrogenase/reductase 4): Dhrs4<tm1Lex>/Dhrs4<tm1Lex>
- Disc1 (disrupted in schizophrenia 1): Disc1<Rgsc1393>/Disc1<Rgsc1393> PMID:17481393; Disc1<tm1(DISC1/DISC1FP1,DISC1FP1/DISC1,DISC1)Xzho>/Disc1<del> PMID:24908665
- Drd1 (dopamine receptor D1): Drd1<tm1Jcd>/Drd1<tm1Jcd> PMID:10884517
- Gabrd (gamma-aminobutyric acid (GABA) A receptor, subunit delta): Gabrd<tm1Geh>/Gabrd<tm1Geh> PMID:18667149
- Gpr26 (G protein-coupled receptor 26): Gpr26<tm1Zgwg>/Gpr26<tm1Zgwg> PMID:21924326
- Gsk3b (glycogen synthase kinase 3 beta): Gsk3b<tm1Jrw>/Gsk3b<+> PMID:15282284
- Htr1a (5-hydroxytryptamine (serotonin) receptor 1A): Htr1a<tm1Tct>/Htr1a<tm1Tct> PMID:9844013; Htr1a<tm1Tct>/Htr1a<+> PMID:9844013; Htr1a<tm1Rhn>/Htr1a<tm1Rhn> PMID:9826725
- Il6 (interleukin 6): Il6<tm1Kopf>/Il6<tm1Kopf> PMID:19378383; Il6<tm1Kopf>/Il6<tm1Kopf> PMID:16843000
- Kmo (kynurenine 3-monooxygenase): Kmo<tm1a(KOMP)Wtsi>/Kmo<tm1a(KOMP)Wtsi> PMID:27754481
- Maged1 (MAGE family member D1): Maged1<tm1Tnab>/Y PMID:22457503; Maged1<tm1Tnab>/Maged1<tm1Tnab> PMID:22457503; Maged1<tm1Tnab>/Maged1<+> PMID:22457503
- Nr4a2 (nuclear receptor subfamily 4, group A, member 2): Nr4a2<tm1Tpe>/Nr4a2<+> PMID:17457314
- Pawr (pro-apoptotic WT1 regulator): Pawr<tm1Lht>/Pawr<tm1Lht> PMID:16051151
- Pdlim5 (PDZ and LIM domain 5): Pdlim5<Gt(XH199)Byg>/Pdlim5<+> PMID:23593136
- Per3 (period circadian clock 3): Per3<tm1Drw>/Per3<tm1Drw> PMID:26903630
- Ptprt (protein tyrosine phosphatase receptor type T): Ptprt<m1Rgsc>/Ptprt<m1Rgsc> PMID:32938684; Ptprt<tm1Sata>/Ptprt<tm1Sata> PMID:32938684
- Rln3 (relaxin 3): Rln3<tm1Lex>/Rln3<tm1Lex> PMID:19416195
- Serpina6 (serine (or cysteine) peptidase inhibitor, clade A, member 6): Serpina6<tm1.1Mmp>/Serpina6<tm1.1Mmp> PMID:20022933; Serpina6<tm1.1Mmp>/Serpina6<+> PMID:20022933
- Sigmar1 (sigma non-opioid intracellular receptor 1): Sigmar1<Gt(OST422756)Lex>/Sigmar1<Gt(OST422756)Lex> PMID:19100292
- Sirpa (signal-regulatory protein alpha): Sirpa<tm1Nog>/Sirpa<tm1Nog> PMID:20685990
- Slc17a5 (solute carrier family 17 (anion/sugar transporter), member 5): Slc17a5<tm1Lex>/Slc17a5<tm1Lex>
- Slc17a7 (solute carrier family 17 (sodium-dependent inorganic phosphate cotransporter), member 7): Slc17a7<tm1Bros>/Slc17a7<+> PMID:17241289
- Slc6a2 (solute carrier family 6 (neurotransmitter transporter, noradrenalin), member 2): Slc6a2<tm1.1Mkh>/Slc6a2<+> PMID:23580201
- Slc6a4 (solute carrier family 6 (neurotransmitter transporter, serotonin), member 4): Slc6a4<Gt1(IRESBetageo)lLex>/Slc6a4<Gt1(IRESBetageo)lLex> PMID:16542782; Slc6a4<tm1Kpl>/Slc6a4<tm1Kpl> PMID:16542782
- St3gal4 (ST3 beta-galactoside alpha-2,3-sialyltransferase 4): St3gal4<tm1.1Bsi>/St3gal4<tm1.1Bsi> PMID:25066807
- Tafa5 (TAFA chemokine like family member 5): Tafa5<em1Yw>/Tafa5<em1Yw> PMID:32317715
- tmgc10: tmgc10/tmgc10 PMID:17629744
- tmgc30: tmgc30/tmgc30 PMID:17629744
- tmgc57: tmgc57/tmgc57 PMID:17629744
- tmgc8: tmgc8/tmgc8 PMID:17629744
- Tnnc1 (troponin C, cardiac/slow skeletal): Tnnc1<tm1.1Jrpi>/Tnnc1<tm1.1Jrpi> PMID:28235781
- Trhr (thyrotropin releasing hormone receptor): Trhr<tm1Hzg>/Trhr<tm1Hzg> PMID:17666589
- Ttll7 (tubulin tyrosine ligase-like family, member 7): Ttll7<tm1Seto>/Ttll7<tm1Seto> PMID:37238654
- Vrk2 (vaccinia related kinase 2): Vrk2<em9Gpt>/Vrk2<em9Gpt> PMID:37452335
- Zfyve27 (zinc finger, FYVE domain containing 27): Zfyve27<tm1Kei>/Zfyve27<tm1Kei> PMID:33172474
